Relations of Homo sapiens TBL1XR1 in curated interaction databases, through Pathway Commons

TBL1XR1 interacts with ABCF1 (BioGRID) [PMID 22863883]; ACTB (BioGRID) [PMID 35831314]; ACTL6A (BioGRID) [PMID 26344197]; AHCY (IntAct) [PMID 28877994]; AR (IntAct/BioGRID) [PMID 16469706, 32814769, 33640491, 34585037, 35785414]; ARID4A (BioGRID) [PMID 35831314]; ARL2 (IntAct/BioGRID) [PMID 25416956, 31515488]; ATXN1 (IntAct/BioGRID) [PMID 25959826, 32814053]; BAG2 (BioGRID) [PMID 33961781]; BAG5 (BioGRID) [PMID 32850835]; BCL3 (BioGRID) [PMID 20547759]; BCL6 (IntAct) [PMID 16147992]; BMAL1 (BioGRID) [PMID 29871923]; BRCA1 (BioGRID) [PMID 34591612]; BRD4 (BioGRID) [PMID 32416067]; C9orf78 (BioGRID) [PMID 35241646]; CAPZB (BioGRID) [PMID 35271311]; CCDC9 (BioGRID) [PMID 33961781]; CCL26 (BioGRID) [PMID 33961781]; CCND1 (BioGRID) [PMID 35831314]; CCT8L2 (BioGRID) [PMID 33961781]; CD2BP2 (BioGRID) [PMID 22939629]; CDC5L (IntAct) [PMID 20467437]; CDK2AP1 (BioGRID) [PMID 33961781]; CDK5RAP2 (IntAct) [PMID 35709258].
TBL1XR1 interacts with CHD4 (BioGRID) [PMID 22939629, 35831314]; CORO2A (HPRD) [PMID 12628926]; CTBP1 (BioGRID) [PMID 35831314]; CTNNB1 (BioGRID) [PMID 18193033, 28588275]; CTTN (IntAct) [PMID 28877994]; CUL4B (BioGRID) [PMID 34026424]; CYP2J2 (BioGRID) [PMID 33961781]; DDB1 (BioGRID) [PMID 34026424]; DGKG (BioGRID) [PMID 33961781]; DNALI1 (IntAct) [PMID 32814053]; EEF1AKMT2 (BioGRID) [PMID 33961781]; EGLN3 (BioGRID) [PMID 26972000]; EIF2A (BioGRID) [PMID 26344197]; ELAVL1 (BioGRID) [PMID 19322201]; EMD (BioGRID) [PMID 17620012]; ERF (BioGRID) [PMID 33961781]; ESR1 (IntAct/BioGRID) [PMID 16469706, 23403292, 31527615]; ESR2 (BioGRID) [PMID 29509190]; FHL2 (BioGRID) [PMID 33961781]; FKBP6 (IntAct/BioGRID) [PMID 26186194, 28514442, 33961781]; FOXC1 (BioGRID) [PMID 34551306]; FOXK1 (IntAct/BioGRID) [PMID 25609649]; FOXK2 (IntAct/BioGRID) [PMID 25609649, 27773593]; GATA2 (IntAct/BioGRID) [PMID 35140242]; GATA3 (IntAct/BioGRID) [PMID 35140242].
TBL1XR1 interacts with GATA4 (BioGRID) [PMID 35182466]; GBA1LP (BioGRID) [PMID 33961781]; GOLGA2 (IntAct/BioGRID) [PMID 29568061]; GPS2 (IntAct/BioGRID/HPRD) [PMID 11931768, 12628926, 21258344, 26186194, 28514442, 33961781]; GUSBP5 (BioGRID) [PMID 33961781]; H2BC21 (BIND/BioGRID/HPRD) [PMID 12628926, 15601853]; H3C1 (BioGRID) [PMID 36089195]; H3C10 (BioGRID) [PMID 36089195]; H3C11 (BioGRID) [PMID 36089195]; H3C12 (BioGRID) [PMID 36089195]; H3C2 (BioGRID) [PMID 36089195]; H3C3 (BioGRID) [PMID 36089195]; H3C4 (BioGRID) [PMID 36089195]; H3C6 (BioGRID) [PMID 36089195]; H3C7 (BioGRID) [PMID 36089195]; H3C8 (BioGRID) [PMID 36089195]; H4C1 (BIND/BioGRID) [PMID 12628926, 30804502]; H4C11 (BIND/BioGRID) [PMID 12628926, 30804502]; H4C12 (BIND/BioGRID) [PMID 12628926, 30804502]; H4C13 (BIND/BioGRID) [PMID 12628926, 30804502]; H4C14 (BIND/BioGRID) [PMID 12628926, 30804502]; H4C15 (BIND/BioGRID) [PMID 12628926, 30804502]; H4C16 (BIND/BioGRID) [PMID 12628926, 30804502]; H4C2 (BIND/BioGRID) [PMID 12628926, 30804502]; H4C3 (BIND/BioGRID) [PMID 12628926, 30804502].
TBL1XR1 interacts with H4C4 (BIND/BioGRID) [PMID 12628926, 30804502]; H4C5 (BIND/BioGRID) [PMID 12628926, 30804502]; H4C6 (BIND/BioGRID) [PMID 12628926, 30804502]; H4C8 (BIND/BioGRID) [PMID 12628926, 30804502]; H4C9 (BIND/BioGRID) [PMID 12628926, 30804502]; HAO2 (IntAct/BioGRID) [PMID 28514442]; HDAC1 (IntAct/BioGRID) [PMID 23752268, 35831314]; HDAC2 (BioGRID) [PMID 30737378]; HDAC3 (IntAct/DIP/BioGRID/HPRD) [PMID 11931768, 12628926, 16469706, 18202150, 21258344, 23752268 and 3 more]; HDAC4 (IntAct/BioGRID) [PMID 23752268, 27684187, 31040226]; HDAC5 (IntAct/BioGRID) [PMID 21081666, 23752268]; HDAC7 (IntAct/BioGRID) [PMID 23752268]; HDGF (BioGRID) [PMID 35831314]; HNRNPL (BioGRID) [PMID 28611215]; HR (IntAct/BioGRID) [PMID 24981860]; HSPA1A (BioGRID) [PMID 32687490]; HSPA1B (BioGRID) [PMID 32687490]; HSPA7 (BioGRID) [PMID 32687490]; IKZF1 (BioGRID) [PMID 35583604]; IKZF3 (BioGRID) [PMID 35583604]; IL17RA (IntAct/BioGRID) [PMID 28514442]; IRS4 (IntAct/BioGRID) [PMID 25036637]; KDM1A (IntAct/BioGRID) [PMID 21258344]; KIF11 (BioGRID) [PMID 35831314]; KLF11 (IntAct) [PMID 32814053].
TBL1XR1 interacts with KSR2 (BioGRID) [PMID 33961781]; LIN54 (IntAct) [PMID 17531812]; LMNB1 (BioGRID) [PMID 35831314]; MECOM (BioGRID) [PMID 23858473]; MECP2 (IntAct/DIP/BioGRID) [PMID 23770565, 28348241]; METTL3 (IntAct/BioGRID) [PMID 29507755]; MIER1 (BioGRID) [PMID 35831314]; MKX (IntAct/BioGRID) [PMID 28514442, 33961781]; NAPA (IntAct) [PMID 28877994]; NAPG (IntAct) [PMID 28877994]; NCAPH2 (IntAct/BioGRID) [PMID 28514442, 33961781]; NCOR1 (BIND/IntAct/BioGRID/HPRD) [PMID 11931768, 12628926, 14527417, 15601853, 18202150, 21258344 and 4 more]; NCOR2 (BioGRID) [PMID 35831314]; NFIB (IntAct/BioGRID) [PMID 35140242]; NFIC (IntAct/BioGRID) [PMID 35140242]; NINL (IntAct/BioGRID) [PMID 26638075]; NKX2-1 (BioGRID) [PMID 28192407]; NOTCH1 (IntAct/BioGRID) [PMID 23022380]; NPM1 (BioGRID) [PMID 16469706]; NTRK1 (BioGRID) [PMID 25921289]; OGT (BioGRID) [PMID 32994395]; PABPC1 (IntAct) [PMID 26496610]; PHGDH (IntAct) [PMID 28877994]; PLEKHA4 (BioGRID) [PMID 31091453]; PLEKHA7 (IntAct) [PMID 28877994].
TBL1XR1 interacts with PML (BioGRID) [PMID 16469706]; PPARG (IntAct/BioGRID) [PMID 35140242]; PPIF (BioGRID) [PMID 26344197]; PPP2R1A (BioGRID) [PMID 24981860]; PPP4R1L (BioGRID) [PMID 33961781]; PRKN (BioGRID) [PMID 35256949, 35509820]; PSMA3 (BioGRID) [PMID 22079093]; QPRT (IntAct/BioGRID) [PMID 26186194, 28514442, 33961781]; RARA (BioGRID) [PMID 16469706]; RBX1 (BioGRID) [PMID 34026424]; RCOR1 (BioGRID) [PMID 35831314]; RNF2 (BioGRID) [PMID 24457600]; RPN1 (IntAct) [PMID 28877994]; RPRD1B (IntAct) [PMID 28877994]; RPSA (IntAct) [PMID 28877994]; RRBP1 (IntAct) [PMID 28877994]; RSPRY1 (IntAct) [PMID 28877994]; RUFY1 (BioGRID) [PMID 36282215]; SAFB (IntAct) [PMID 28877994]; SAP18 (BioGRID) [PMID 35831314]; SDC4 (IntAct) [PMID 28877994]; SEC13 (IntAct) [PMID 28877994]; SEC23A (IntAct) [PMID 28877994]; SEC23B (IntAct) [PMID 28877994]; SEC24C (IntAct) [PMID 28877994].
TBL1XR1 interacts with SEH1L (IntAct) [PMID 28877994]; SEMA7A (IntAct) [PMID 28877994]; SEPHS1 (IntAct) [PMID 28877994]; SEPTIN2 (IntAct) [PMID 28877994]; SEPTIN7 (IntAct) [PMID 28877994]; SERPINC1 (BioGRID) [PMID 24981860]; SERPINH1 (IntAct) [PMID 28877994]; SET (IntAct) [PMID 28877994]; SETD1A (IntAct) [PMID 28877994]; SF1 (IntAct) [PMID 28877994]; SFPQ (IntAct) [PMID 28877994]; SGF29 (IntAct) [PMID 28877994]; SGTA (IntAct) [PMID 28877994]; SH3GL1 (IntAct) [PMID 28877994]; SH3KBP1 (IntAct) [PMID 28877994]; SHKBP1 (IntAct) [PMID 28877994]; SIN3A (DIP) [PMID 23770565]; SIPA1L3 (IntAct) [PMID 28877994]; SIRT6 (BioGRID) [PMID 24169447]; SKI (IntAct/BioGRID) [PMID 19032343]; SLBP (IntAct) [PMID 28877994]; SMARCB1 (BioGRID) [PMID 26344197, 35831314]; SMARCC1 (BioGRID) [PMID 26344197, 35831314]; SMARCC2 (BioGRID) [PMID 26344197, 35831314]; SMARCD1 (BioGRID) [PMID 26344197].
TBL1XR1 interacts with SMARCD2 (BioGRID) [PMID 26344197]; SMARCD3 (BioGRID) [PMID 26344197]; SMN1 (IntAct) [PMID 28877994]; SMN2 (IntAct) [PMID 28877994]; SMTN (IntAct) [PMID 28877994]; SNRNP70 (IntAct) [PMID 28877994]; SNU13 (BioGRID) [PMID 26344197]; SNW1 (IntAct) [PMID 20467437, 28877994]; SNX9 (IntAct) [PMID 28877994]; SOD1 (IntAct) [PMID 32814053]; SORBS1 (IntAct) [PMID 28877994]; SORBS2 (IntAct) [PMID 28877994]; SOX2 (BioGRID) [PMID 21532573]; SP1 (BioGRID) [PMID 35831314]; SP7 (IntAct/BioGRID) [PMID 35140242]; SPEN (BioGRID) [PMID 35831314]; SPINT1 (IntAct) [PMID 28877994]; SPTAN1 (IntAct/BioGRID) [PMID 28877994, 35831314]; SPTBN1 (IntAct) [PMID 28877994]; SQSTM1 (IntAct) [PMID 28877994]; SRC (IntAct) [PMID 28877994]; SRRM2 (IntAct) [PMID 28877994]; SRRT (IntAct) [PMID 28877994]; SSR1 (IntAct) [PMID 28877994]; SSRP1 (BioGRID) [PMID 35271311].
TBL1XR1 interacts with STOML2 (IntAct) [PMID 28877994]; STON2 (IntAct) [PMID 28877994]; TAB2 (BioGRID) [PMID 16469706]; TBL1X (IntAct/BioGRID/HPRD) [PMID 12628926, 15601853, 18202150, 18374649, 21258344, 27880911 and 1 more]; TBL1Y (IntAct/BioGRID) [PMID 28514442, 33961781]; TERF2IP (BioGRID) [PMID 34079125]; TGM1 (BioGRID) [PMID 33961781]; THRA (BioGRID) [PMID 17242407]; THRB (BioGRID) [PMID 17242407]; TIPARP (BioGRID) [PMID 35439318]; TLX3 (IntAct/BioGRID) [PMID 35140242]; TRIM25 (BioGRID) [PMID 29117863]; TRIM28 (BioGRID) [PMID 29955894, 35831314]; TRIM33 (BioGRID) [PMID 35831314]; TRIM67 (BioGRID) [PMID 36215168]; TSC22D4 (BioGRID) [PMID 26186194, 33961781]; TTC29 (BioGRID) [PMID 26186194]; TULP3 (BioGRID) [PMID 33187986]; UBE2D1 (BioGRID) [PMID 14980219]; UBE2E3 (BioGRID) [PMID 18202150]; UBE2I (BioGRID) [PMID 26369384]; USP44 (BioGRID) [PMID 27880911, 32076268]; VIRMA (BioGRID) [PMID 29507755]; WDR59 (BioGRID) [PMID 33961781]; XPO1 (BioGRID) [PMID 26673895].
TBL1XR1 interacts with ZNF276 (BioGRID) [PMID 33961781]; ZRANB1 (BioGRID) [PMID 35944360].
TBL1XR1 is in a complex with ACTB (CORUM) [PMID 17620012]; BANF2 (CORUM) [PMID 17620012]; CHD4 (CORUM) [PMID 17620012]; CORO2A (CORUM) [PMID 12628926, 14527417]; DPY30 (CORUM) [PMID 17620012]; EMD (CORUM) [PMID 17620012]; GPS2 (CORUM) [PMID 11931768, 12628926, 14527417]; H3C1 (CORUM) [PMID 17620012]; H3C10 (CORUM) [PMID 17620012]; H3C11 (CORUM) [PMID 17620012]; H3C12 (CORUM) [PMID 17620012]; H3C2 (CORUM) [PMID 17620012]; H3C3 (CORUM) [PMID 17620012]; H3C4 (CORUM) [PMID 17620012]; H3C6 (CORUM) [PMID 17620012]; H3C7 (CORUM) [PMID 17620012]; H3C8 (CORUM) [PMID 17620012]; HDAC1 (CORUM) [PMID 17620012]; HDAC3 (CORUM) [PMID 11931768, 12628926, 14527417, 17620012]; KDM4A (CORUM) [PMID 14527417]; KIF11 (CORUM) [PMID 14527417]; LMNB1 (CORUM) [PMID 17620012]; MED4 (CORUM) [PMID 17620012]; NCOR1 (CORUM) [PMID 11931768, 12628926, 14527417]; NCOR2 (CORUM) [PMID 12628926].
TBL1XR1 is in a complex with NMI (CORUM) [PMID 17620012]; RBL1 (CORUM) [PMID 17620012]; RBL2 (CORUM) [PMID 17620012]; RCOR1 (CORUM) [PMID 17620012]; SAP18 (CORUM) [PMID 17620012]; SMARCB1 (CORUM) [PMID 17620012]; SMARCC1 (CORUM) [PMID 17620012]; SMARCC2 (CORUM) [PMID 17620012]; SPTAN1 (CORUM) [PMID 17620012]; TBL1X (CORUM) [PMID 11931768, 12628926, 14527417]; TBL1Y (CORUM) [PMID 17620012]; TRIM28 (CORUM) [PMID 17620012]; TRIM33 (CORUM) [PMID 14527417]; ZBTB33 (CORUM) [PMID 14527417].